Organism: Homo sapiens
Source: Harmonizome dataset HuBMAP ASCT+B Annotations
Set type: cell type
Association: gene-cell type associations from curated genetic association studies
Measurement: association by various assays and literature curation

Genes (7):
NCOR2, AQP3, CD8A, CCR7, IL7R, CD4, CD3D

Gene set: Blood_CT2_CD8 naive
Link: http://purl.obolibrary.org/obo/CL_0000900
